Organism: Homo sapiens
Source: Enrichr library ARCHS4 TFs Coexp
Set type: genes whose expression correlates most with the named gene across public RNA-seq samples
Resource: http://amp.pharm.mssm.edu/archs4

Genes (299):
ABCA9, ABCB9, AC004980.9, AC008072.1, AC010287.1, AC016712.1, AC024560.3, AC073065.3, AC156455.2, ACOT11, ADAM32, ADAMTSL3, ADGRD2, AKAIN1, AKR1B15, AL023806.1, ALG10B, ALG11, ANKLE1, ANKRD20A19P, ANKRD36BP2, AP002962.1, AP006285.1, AP006285.2, AP4S1,
APOL4, ARHGAP28, ARL17B, ASB18, ASB3, ASB4, ASPA, ASTN2, ATP10B, ATP9B, ATXN3, B4GALNT2, BAZ2B, BCLAF3, C12orf60, C12orf76, C16orf95, C1orf167, C2orf81, C2orf92, C3orf49, C4BPB, C4orf36, CA5A, CAPS2,
CATIP, CATSPER2, CCDC122, CCDC125, CCDC144A, CCDC169, CCDC30, CCDC90B, CDKL5, CEP104, CFAP69, CFAP92, CHRM5, CHRNA7, CLLU1, CLN5, CNKSR3, CRX, CRYBB2P1, CSPG4P12, CSTPP1, CTC-281F24.3, CTD-2554C21.2, CTD-2568A17.1, CTD-3018O17.5,
CYB5R4, CYB5R5, CYP46A1, DDHD1, DELEC1, DNM1P51, DYNAP, EFCAB12, EFCAB3, EFCAB5, EFCAB6, EPB41L4A, EPPIN, ERVW-1, FAM120C, FAM171B, FAM204A, FAM221A, FAM228B, FAM241A, FAM47E, FBXL2, FBXO15, FCRL5, FGF13,
FOXL2NB, FRK, FSIP2, GADL1, GALR1, GLB1L3, GLIPR1L2, GLMN, GNG4, GNRHR2, GOLGA2P11, GPR137C, GPR85, GSTO2, GTF2IP7, GYG2P1, HCAR1, HELB, HLA-L, HTN1, HTN3, HTRA4, HYKK, IGFL4, INO80C,
INTU, IQCF3, IRAK1BP1, IZUMO2, KCNB1, KCNE4, KCNG4, KCNJ5, KCNV1, KCTD19, KDM5A, KIAA1328, KIAA2012, KIF6, KIR3DX1, KYNU, LDHAL6CP, LETM2, LHFPL5, LINC02898, LPO, LRRC74B, LUC7L, MAB21L3, MARCKS,
MCF2L2, MDS2, MGAT4C, MIPOL1, MTRFR, MYLK3, NCAPD3, NOPCHAP1, NPAP1, NPFFR1, NUBPL, NUGGC, NXNL2, ODF2L, OLA1P3, OPRM1, OR11A1, OR51B6, OR7D2, ORC4, PATE4, PCBD2, PCDHA10, PCDHA4, PCDHGA6,
PCDHGA8, PDCD6IPP2, PEAK1, PGBD4, PKD1L2, PLEKHD1, POTEC, POU5F2, PPIL3, PPP5D1P, PRDM5, PSMG4, PTGR2, PUS7L, RNFT2, RP1-274L7.4, RP1-76C18.1, RP11-10O17.1, RP11-124L9.2, RP11-153M7.3, RP11-169L17.3, RP11-170N16.1, RP11-268I9.1, RP11-2I17.1, RP11-307A17.2,
RP11-339B9.1, RP11-347J14.4, RP11-453N18.1, RP11-455G16.1, RP11-47I22.4, RP11-484L7.2, RP11-526A4.1, RP11-536C10.3, RP11-551L14.4, RP11-646I6.3, RP11-749H20.3, RP11-74M13.4, RP1L1, RP5-1000K24.2, RP5-1063M23.3, RPAP2, RPS4XP5, SANBR, SFT2D3, SHC4, SHISA9, SHISAL2A, SLC14A2, SLC22A25, SLC22A9,
SLC27A5, SLC30A2, SLC4A5, SLC52A1, SLC9A4, SLFN12L, SPATA21, SPATA6L, SPRED3, SPTLC3, SRD5A1, SSBP2, STK3, STK33, SZT2, TAS2R31, TCAF2, TEX35, TEX9, THAP12P9, THSD7B, TIGD1, TMC2, TMEM105, TMEM182,
TMEM212, TMEM213, TOGARAM1, TOGARAM2, TPH2, TRAPPC12, TRAPPC3L, TRIM73, TRPV3, TSLIG3C, TTC34, TTC7B, UBN2, UTS2B, VWA5B1, WDPCP, WFDC1, WTIP, XKR9, YWHAQP5, ZBTB8B, ZC3H11D, ZC3H6, ZDHHC15, ZNF333,
ZNF37A, ZNF37BP, ZNF382, ZNF431, ZNF432, ZNF445, ZNF471, ZNF492, ZNF506, ZNF519, ZNF562, ZNF583, ZNF621, ZNF626, ZNF670-ZNF695, ZNF674, ZNF713, ZNF716, ZNF766, ZNF793, ZNF8, ZNF814, ZNF891, ZSCAN30

Gene list: ZNF233 human tf ARCHS4 coexpression
